Organism: Homo sapiens
Source: ChEA3 tissue library, breast
Content: genes co-expressed with the factor in samples of this tissue

Co-expressed genes (299):
BACH1, CLIC4, CRYBG3, ZBTB38, ZNF644, RAB8B, FNDC3B, GNG12, TLR1, FNDC3A, LHFPL2, BMP2K, PIKFYVE, CLIP4, KLF3, TCF12, SOCS5, PDP1, NAMPT, SH3GLB1, MET, NR3C1, KLF12, SNX18, CTTNBP2NL,
SOS2, PJA2, SERINC1, KLHL2, NFE2L2, RICTOR, CCSER2, CAST, JMJD1C, OSMR, LY75, PELI1, RAPGEF2, HIF1A, STK17B, CYLD, SOCS6, ATP11B, ZNF608, SLC71A1, ANXA1, WDFY1, ZFR, ELL2, MARCKS,
TES, RPS6KA3, RND3, RARRES1, PKN2, RASA2, NCOA7, IGFBP3, SAMD8, OTUD4, RLF, HIVEP2, ADAM17, FBXO30, SLK, USP25, RASAL2, MBNL2, MKLN1, ARHGAP5, PPP3CC, DPYSL2, TMEM123, WWTR1, AGFG1,
PAFAH1B1, ADAM10, PRKAA1, EPG5, ABCA1, PICALM, USP24, N4BP1, C21orf91, KIF5B, IQGAP1, FAM3C, ARHGAP42, ARHGAP21, TMED5, SPRED1, ARSB, NEK7, ARRDC3, SPRY2, DPYD, CTBS, PBRM1, RBFOX2, MAP3K5,
RNF111, MAML2, GRAMD2B, SESTD1, NFKBIZ, ITGB8, KIF1B, TLR6, NFAT5, PDZD8, MORC3, TLR4, PHLDA1, RGL1, ITGB1, NIBAN1, GBP3, ANTXR2, DOCK9, NFKB1, PKD2, SMCHD1, ZC3H12C, CDC42EP3, MAPK1,
MSN, PDLIM5, TBC1D23, FHIP2A, RIC1, NR3C2, SWAP70, MDFIC, SLMAP, HYCC1, RAI14, RNF217, NAB1, CSGALNACT2, ARHGAP24, ITPRIP, ERAP1, TRIO, BIRC2, C1GALT1, ZBTB21, IL1R2, OSBPL3, TLR2, OSBPL8,
ACSL4, BBX, SLC5A3, FMNL2, STX12, AFF4, KLHL15, TIPARP, ACVR1, ADGRL2, DNAJC3, SLC17A5, FEM1C, FAM135A, FSTL1, CREB1, YTHDF3, NTN4, PLSCR4, LAMC1, HSD17B12, ZFP91, ZEB1, DOCK4, SPTBN1,
FRMD6, CREB5, QKI, IFNGR1, NIPBL, FAT1, RASA1, GLIPR1, BPGM, TNFRSF21, ARK2N, TGFBR2, ARFGAP3, TAB2, PRKD3, PRICKLE1, EHBP1, PSAT1, BRWD3, HIPK3, RBMS1P1, TMF1, CD80, ZNF518B, EMP1,
DDX3X, SERTAD2, CCDC71L, SH3RF1, GNE, ADGRF1, CAMK2D, PRDM1, BLTP1, SNRK, ZFX, IFNAR1, TBC1D4, SAMD9, PMAIP1, LUZP1, WDR48, KDM6A, KCTD12, MAP1B, ATF6, DST, PTGS2, EPS8, ZMAT3,
PDCD1LG2, CDC50A, FGF2, G3BP2, SP4, GPAT3, YAP1, TNKS, PPP2R3A, PPP1CB, RANBP2, SLC38A2, TUT7, CALU, CCDC50, SVIL, CNTNAP3, COG5, ACTR3, PIBF1, CPEB4, GALNT5, FNIP2, ANKRD13C, ITGA2,
SLC2A12, ATP2C1, TICAM2, BLTP3B, DCBLD2, PRNP, SOX9, IFI16, NFIL3, DIAPH2, SNX13, CDK14, CBLB, RLIM, CEP170, VPS13C, FOXJ3, CLLU1-AS1, CTSS, SEPTIN10, ABL2, MTAPP2, PHF3, TANK, RECK,
SGCB, MACF1, FAT4, GSPT2, TMEM165, CD59, PIGK, CYTH3, VCAN, ZMYM4, MALT1, CD58, SGK1, UHRF2, KLHL5, USP53, TRAF6, EIF4EP1, HEG1, WTAP, UBR1, FBN1, CREBRF, ICE1

Transcription factor: AHR (aryl hydrocarbon receptor)
